DNMT3A (DNA methyltransferase 3 alpha)
Homo sapiens, ChIP-Atlas target genes

Method: ChIP-seq peaks within 1 kb of the transcription start site, averaged over public experiments; at most 1,000 genes are listed

Genes ranked by mean peak score (1000):
PGAM1 MTRNR2L2 MTRNR2L8 RGPD2 RGPD1 HGC6.3 NCOA7 SCAP POLR3E MTRNR2L9 PGK1 SACM1L MVK H4C8 PRMT5 PDE4A MRPS28 LTA4H TIA1 ZNF839 LUC7L2 B4GAT1 BCAR3 POLG CNOT2
HSPA6 GSTA4 FMC1-LUC7L2 FMC1 BRAF USP37 CNOT9 ADCK5 PPP6R3 METTL26 BRD3OS SLC35E2A FBXO31 DPP9 WFIKKN1 RNASE4 ANG SSBP2 KNL1 SLC35E2B FOXJ3 ILF2 RPS29 CFAP418 PAK1
RAB11A SHF ZHX3 ZBTB37 GLIPR1L2 BAIAP2L1 OSGIN1 SPATC1L HEXIM1 EEF1A1 SMARCD2 GFI1B NDUFS7 GCNT3 CXXC5 BSPH1 BTBD2 DCT VPS37B ANO7 STXBP1 SBNO1 CUL3 JOSD2 HMGN4
FBRS NPAS4 PBX2 ULK1 HDDC2 SPOP GBA1 GARIN5A EMC10 RBM23 ETS2 PBX1 RFX1 UPF2 PXDN TRAPPC9 USP22 IFI27L2 SP4 HES4 PGCKA1 ZBTB21 UBE2L5 CIB3 USF3
HECA CAPN12 ATXN2L TTI1 RPRD1B APOA1 SCYL3 H3-3B IQUB HOMER1 PRELP KASH5 CCDC107 JRK ESRP1 PDXDC1 COTL1 SMARCD3 CCDC7 PRPF40A KCTD9 CDCA2 TMEM259 SETDB1 SLC29A4
SPRING1 RNFT2 UBE2B CDKL3 CDK18 ATP1B3 JARID2 LARP1 MRC2 SMG7 RANBP2 RPL9 LIAS SMARCC2 UBE3C CACNG6 SYNGAP1 VLDLR SHPRH MSRB2 ATXN7 TRIB1 MYL12B SUZ12 ZNF512B
ARF3 C10orf67 APOBR PI16 NPRL3 LRRN3 RALGAPA1 HADHB HADHA ARL6IP6 MTMR4 PRR12 MTRNR2L10 USP34 OR1F1 WBP4 TLCD1 ELF1 PAXBP1 BIRC7 PPP1R21 GARS1 C17orf58 SPIRE2 DAZL
MTRF1 PPP1R13L POLR1G DSTN BFSP1 SIGIRR USP38 SLC8A2 CD164 PHF21A RASSF2 ZNF524 FIZ1 CBLC RNF43 SP3 KCTD13 STK35 TMEM65 JPH4 CHCT1 RSF1 AAMDC TUBA1C PKNOX1
MECOM LARGE1 ALKAL2 TLK1 ARFGEF2 RBKS BABAM2 BCAS3 CATSPERG CMBL CAP2 TFEB POLK CERT1 USP32 IGLON5 CREM HAPSTR1 BRPF1 LASP1 SS18 ACTR3 MEAK7 NIM1K NAV1
APPBP2 FOXJ2 SP2 CDC42EP5 HUS1 DRC8 USP36 ADNP MSI2 CLTC LHFPL2 SUDS3 CACNA1S POU2F1 GREB1 SMURF1 ITPR1 FOXA2 SP1 DDI2 OPA3 INTS9 HMBOX1 NAP1L5 CST3
SELENOW FOS RCAN3 GABRB3 CTCFL NKX2-1 CPLX2 MYADM SATB2 NEMF ELL2 ZNF148 KCNQ2 GOSR2 CHRNA4 PCBP2 PHF23 LOXL3 DOK1 VNN2 KLK7 RPH3A PRDM11 CWC25 OCLN
NPEPPS DHX34 OR10H5 TSHZ3 FBXL19 PI4KB MED6 LHX6 TPBG RASSF5 HDAC2 MDM4 TXNIP SNX16 PLCXD1 IQSEC3 DYNLL2 PLXDC2 AHCYL2 SERPINA3 ZNF205 MLLT10 IL26 TBC1D22A PLCB1
TAF6L HERC4 CREBRF BZW2 ANKMY2 FOXK1 CNPY1 LMNB1 ARID2 BRD2 BBX GTF2H4 FRAT1 PPEF1 HINT3 FBXO11 ZGPAT SMG1 SIGLEC15 ARFRP1 ADAMTS9 VILL ZFR PPM1D TSC22D1
SKA2 PRR11 CA11 BRIP1 BCL2L2-PABPN1 BCL2L2 LAMC1 RNF19A HMGB4 MRGPRE ERICH6 ARC BCAP31 ABCD1 ZBTB35 SBK2 ATXN1 RALY KCNK15 CROCC PTPRH EFTUD2 DNAAF19 LMBRD1 KMT2E
WBP1L TMEM170A LRATD2 KCNN4 SLC9D1 PRPF40B DCUN1D2 ANKLE2 TRA2A HSP90AA1 ZBTB4 POLR2A PABPC1 MSRB3 HSD17B14 HMGN1 RARG PHF2 AAAS DYNC1LI2 HOXC11 AMZ2 STX6 SMC2 RNF139
GNG8 PPP2R5C PIK3R3 EED IPO13 GZMM GNAS MEF2C STAT6 ATF7-NPFF ATF7 MADD ATXN7L1 SCYL2 OXR1 DEPDC4 BMI1 PRKCI KCNIP2 METTL25B ISG20L2 GRP FBXO34 NSUN4 RNASEH2C
MRPL38 TLCD3B MAPKAPK5 CALHM2 TAF7L CDC14B TMEM271 CDKN3 TMEM126A TCL1B WDR26 CDC50A SOCS2 NCOA3 GTF2IRD1 CCDC59 SLC25A19 RIMS2 PSIP1 KLHDC10 KCNB1 EIF4ENIF1 CCK ZNF576 UNC80
S100A16 PTGIS IRGQ UFSP2 PPP1R16A KIF6 ATP4A SPRY3 SHOX2 TSPAN31 SEC13 ID2 HSPA1L HSPA1A APCDD1 GDF6 CAPN1 PTK6 POLR3F NPIPB15 ERF DZANK1 ZNF574 SLC6A1 GABBR1
UBTD2 RIPOR3 NFAM1 MTOR GJA1 TASP1 MED23 IRX6 FKBP1A EFS E2F3 SEZ6L2 RBM27 ASPHD1 DDX59 CAMK2D AJM1 ZEB1 PHF7 BAP1 PRAC2 PRAC1 KSR2 GATAD2B NOL8
CENPP ORC4 NPC2 MBD5 ISCA2 DPEP1 ING3 GSC TRAPPC2L GALNS DGKH TM4SF1 CPNE6 NTNG1 SLC25A6 KLK6 DNAJC27 ZNF384 TFAP2A DENR DOK5 STX16 COL20A1 APTX PTDSS1
PDE1B MTERF3 SERPINI1 ROCK2 PDCD10 KRT8 ARHGAP39 WNK1 RAB6A IREB2 DCAF5 MARCHF6 ZNF547 TRAPPC2B RUNX1T1 ARRDC4 SDC2 ATOSA TNPO3 SYNCRIP WHR1 HSPE1-MOB4 HSPE1 HSPD1 FAM53C
DXO CDC25C ANP32B SETD5 GET4 PAN3 NUCKS1 MYOZ3 GABPB2 TECPR1 LHX4 LIN7A BCL9 ALOXE3 RGS9 CTDSP1 YY1AP1 DAP3 AURKC JOSD1 CXXC4 COLEC11 RNF41 IKZF2 SIPA1L1
PRSS22 LRRC4B ITPRID2 FIGNL2 PHRF1 BCAS2 THRAP3 SRSF9 PRRC2B NUDT16L1 DYNLL1 PPFIBP1 BPTF PRAME LDB2 DRAP1 C11orf68 ZNF462 RAP2C DUSP4 PPP5D1P CALM3 CFAP410 C1orf21 USP17L8
FAM117A CDC25B POLR2H FADS2 FADS1 CLCN2 RIN2 JDP2 DICER1 SRI SH3KBP1 IQCE EBNA1BP2 CSNK1D CFAP57 TRIM56 CIART ALMS1 PTPN4 INPP5F PTGIR RC3H2 BACE2 R3HDM2 EIF3B
ANKRD13A CREBBP ZNF300 STRN3 OXSR1 AP4S1 SV2C SLC39A7 RXRB ARHGAP22 TSC22D4 ADRM1 OMA1 DAB1 ATXN7L3 RSPH6A KCNK3 CDV3 CDON TNS1 NRL HIF1A FRAT2 DCAF11 TPRX1
PODNL1 NOCT DCAF15 AMHR2 UROS PFDN4 PCF11 DCDC2C BCCIP CACNB4 TPTE FUS CSNK1G2 SCN1A MED25 LYRM4 FARS2 STMN3 FEZF1 UBE2Z TOP3A SMCR8 MAD1L1 TPT1 CTBP2
SEMA3F ADGRG1 ZNF768 HES3 TMEM119 SBK3 SNRNP200 RICTOR MRPL20 COMMD1 CCT4 TCP11L2 NRCAM ZFAND3 UBR3 PRR5L LRRC37A3 RHBDD3 NEDD4 EWSR1 ALPK1 TLE1 SKAP2 NR6A1 FKBP3
SOCS5 SKIL NEU4 ACAP2 YWHAB SYTL2 NKX3-1 CPLX1 SPOPL SH3PXD2B H2BC10 EIF4B TTC6 RORC FOXA1 ZMYM2 TRIM9 DLX1 ABI1 DUSP16 PAXIP1 BCL6 FAM168A ZFHX3 RAB11FIP2
CYP4F11 CD63 KLF4 FBLIM1 TRIM46 TMEM94 HNRNPF BCAS1 UBR5 SCLY NEGR1 ELF2 ASPHD2 TMEM245 RIF1 BZW1 TSC1 SH2D3C CENPE TEDC1 HPS5 GTF2H1 CRHR1 BNIPL TBCK
ARHGEF5 AIMP1 TIGD5 MFN1 EEF1D SEPTIN2 PGR IQCH HDLBP AAGAB ZNF71 B3GALNT2 ZNF628 USPL1 SELENBP1 HMGB1 AADACL4 UBE2D3 SCAF8 DNAH2 RABEP1 RAB5B DEFB4A ARID4A UBE2R2
ASTN1 KCNJ15 GJA5 ARHGEF35 STK38L PTPRCAP CST4 AMPH NOVA1 TMC4 GAB1 FLCN RABGAP1L COBL RASGRF1 NUP155 HOXA4 FBXO33 BASP1 CDC42 ACOXL ZFHX2 NDRG2 ARHGEF40 LGI4
TRIM33 RPS19 MELTF COX8C CBX8 FOSL2 CREBZF ATP11A ZDHHC17 SYPL1 MARCHF10 KCNV1 HROB GAGE2C GAGE2B GAGE2A EYA4 ACER3 NACC1 USP35 KCTD21 TEX9 RFX7 PRDM12 LYPD4
DMRTC2 ZBTB20 VIPR2 TMEM260 PLPP2 AP1S2 PHF1 ILF3 HDGF CSNK1G1 FABP6 SIX3 PRAMEF7 FNDC11 PNPLA7 MRPL41 MAPK3 DTX1 SLC22A23 DLG4 BCAM ACADVL XIAP STAU2 SLC27A4
MAPRE3 UBAP2L NUP205 JPT1 LTAP1 ITGB2 FBXL13 ARMC10 SIX4 MGAT1 LRCH4 FBXO24 USP25 PARD6B NLGN2 HPSE DCTN1 NUMB HBZ EIF4A3 CDK4 RUFY4 PPIL4 PAFAH1B1 C1RL
CEP170B TARDBP PIK3C2B MYBPH PCK2 BAZ2A ADAP1 MACIR HNRNPH2 ZNF219 UBL4B UBE2E2 CACTIN PHACTR3 NDUFB1 MTRNR2L6 HOXC13 CPSF2 CAND2 SRGAP1 SHISA5 LCOR HBA1 CNTNAP1 CCR10
C11orf86 THUMPD2 NCCRP1 MOCS1 LRP6 ESYT2 CST5 SUMO1 NYNRIN SOX13 FOXG1 TRAPPC3 MAP7D1 FAM110A DRP2 KAT6B CRYBG2 MBOAT7 HEXB EXOC3L4 SLCO2A1 CAMK1D STAG2 STAU1 NPAS2
ITGAV COQ7 ZNF277 STXBP5L SPARC SACK1A DOCK4 ZIC4 WDR45B RNF214 PRR7 PCSK7 MAD2L1BP GTPBP2 CRLF2 CDH18 USP15 TC2N SKOR1 PHACTR2 MNAT1 MCTP1 ZSWIM6 MYC CACNG4
UTP18 PPFIA3 NR1D2 MBTD1 HOOK1 CLDN12 C19orf73 PTPRD PCDH20 SHISA7 PSMD6 MX1 DPH6 POLR1D LNX2 EIF5AL1 CRIP2 TRABD2B HNRNPDL ARHGAP5 ARHGAP21 POR POLD4 HOXB7 CTNNA1
AZU1 AMOTL2 UBB SALL2 GAGE12H GAGE12E GAGE12D GAGE12C AKAP13 THAP12 GVQW3 GLI3 SYNDIG1L MTRNR2L1 CLIP3 ALX4 UPK3B KRT6C INTS3 TUT4 TCAIM SLC35C1 PPP4R3B NLK LHFPL3
GPR162 FUT1 FGF21 RPL21 PRPF3 PPP2R2A ICE1 SAMTOR TMUB2 KPNB1 FEM1A DLG3 ADIPOR1 PDP1 CCDC83 TLE2 RBMS2 MINDY1 EGR1 RNF224 NPTN MMD FOXO3 CHCHD3 ATG9B
